regulation of synaptic plasticity
Sus scrofa, Gene Ontology annotations

A process that modulates synaptic plasticity, the ability of synapses to change as circumstances require. They may alter function, such as increasing or decreasing their sensitivity, or they may increase or decrease in actual numbers.

Identifier: GO:0048167
Parent terms: is a modulation of chemical synaptic transmission; is a regulation of biological quality
Child terms with annotated genes: negative regulation of synaptic plasticity (2); positive regulation of synaptic plasticity (4); regulation of neuronal synaptic plasticity (24); long-term synaptic potentiation (20); long-term synaptic depression (3); regulation of long-term synaptic potentiation (16); regulation of long-term synaptic depression (5); regulation of short-term synaptic potentiation (1); short-term synaptic potentiation (1)
Aspect: biological process
Evidence codes: IBA biological aspect of ancestor; IEA electronic annotation; ISS sequence or structural similarity

Genes annotated directly (7):
- ACE (angiotensin I converting enzyme): involved in, ISS; IEA
- BEST1 (bestrophin 1): involved in, IEA; ISS
- DRD1 (dopamine receptor D1): involved in, ISS
- GHSR (growth hormone secretagogue receptor): involved in, IEA; ISS
- OXTR (oxytocin receptor): involved in, IEA; ISS
- PTN (pleiotrophin): involved in, ISS; IEA
- SCT (secretin): involved in, ISS; IEA

Genes annotated directly: involved in, IEA (16):
GRIN2A, CALHM2, ADGRB1, ATF4, BRSK1, F2R, C22orf39, SLC38A1, CALB2, GRIN3B, SORCS3, NPAS4, EIF4EBP2, GRIN2D, GRIN2C, MAP1A

Genes annotated directly: involved in, IBA (4):
JPH3, JPH4, LZTS1, RASGRF1

Further genes annotated to more specific terms (60):
ABL1 ACP4 ADCY1 AGER AKAP5 APOE APP ARC CAMK2B CAMK2D CAMK2G CDC20 CHRD CHRNA7 CLN3 CPLX2 CYP46A1 EPHA4 EPHB2 FMR1 FXR1 FXR2 GRID1 GRID2 GRIK2
GRIN2B IQSEC2 KCNB1 MIR320 MIR324 MIR342 MIR421 MIR545 MIR95 MPP2 NCDN NETO1 NEURL1 NEUROD2 NFATC4 NSMF NTRK2 PRRT2 RAB3A RAB5A RGS14 SHISA8 SHISA9 SLC24A1 SLC24A2
SLC4A10 SLC8A3 SORCS2 SQSTM1 STX4 SYNGR1 SYP SYT12 TYROBP VGF
